Organism: Schizosaccharomyces pombe
Source: Gene Ontology annotations
Aspect: biological process
Evidence codes: IBA biological aspect of ancestor; IC inferred by curator; IEA electronic annotation; ISS sequence or structural similarity

Genes annotated directly (5):
- acs1: involved in, IEA; IBA
- ach1: involved in, IC
- acl2 (ATP-citrate synthase subunit 2): involved in, ISS
- leu5 (coenzyme A transporter): involved in, IC
- acl1 (ATP citrate synthase subunit 1): involved in, IBA

Further genes annotated to more specific terms (7):
dld1, lat1, pda1, pdb1, pdx1, pkp1, SPOM_SPAC10F6.17C

GO term: acetyl-CoA biosynthetic process
The chemical reactions and pathways resulting in the formation of acetyl-CoA, a derivative of coenzyme A in which the sulfhydryl group is acetylated.
Identifier: GO:0006085
Synonyms: acetyl-CoA anabolism; acetyl-CoA biosynthesis; acetyl-CoA formation; acetyl-CoA synthesis
Parent terms: is a acetyl-CoA metabolic process; is a acyl-CoA biosynthetic process
Child terms with annotated genes: pyruvate decarboxylation to acetyl-CoA (7)
